Gene class: Elevated expression in Renal collecting duct intercalated cells (cell type) (part 2 of 2)
Species: Homo sapiens
Database: Human Protein Atlas

Genes, continued:
- MOB1B (MOB kinase activator 1B): (cell type enhanced, 686.6 nCPM)
- MOSMO: (cell type enhanced, 65.9 nCPM)
- MPP7: (cell type enhanced, 408.4 nCPM)
- MPPED2: (cell type enhanced, 1167.8 nCPM)
- MRM1: (cell type enhanced, 4.3 nCPM)
- MRM2: (cell type enhanced, 4.7 nCPM)
- MRNIP: (cell type enhanced, 19.5 nCPM)
- MROH6: (cell type enhanced, 2.3 nCPM)
- MRPL45: (cell type enhanced, 22.2 nCPM)
- MRPS12: (cell type enhanced, 6.3 nCPM)
- MRPS18B: (cell type enhanced, 14.0 nCPM)
- MRPS5: (cell type enhanced, 107.9 nCPM)
- MRPS6: (cell type enhanced, 236.4 nCPM)
- MTARC1: (cell type enhanced, 9.8 nCPM)
- MTMR10: (cell type enhanced, 115.7 nCPM)
- MTMR9: (cell type enhanced, 39.7 nCPM)
- MTR: (cell type enhanced, 835.5 nCPM)
- MUC20 (mucin 20, cell surface associated): (cell type enhanced, 18.2 nCPM)
- MUC4: (cell type enhanced, 11.5 nCPM)
- MUTYH: (cell type enhanced, 7.8 nCPM)
- MVB12B: (cell type enhanced, 265.4 nCPM)
- MYO10: (cell type enhanced, 607.5 nCPM)
- MYO19: (cell type enhanced, 119.5 nCPM)
- MYO3B: (cell type enhanced, 176.7 nCPM)
- NAGLU: (group enriched, 12.6 nCPM)
- NAIP: (cell type enhanced, 96.9 nCPM)
- NANOG: (cell type enhanced, 2.2 nCPM)
- NAP1L4: (cell type enhanced, 213.8 nCPM)
- NAPEPLD: (cell type enhanced, 62.1 nCPM)
- NBPF19: (cell type enhanced, 15.8 nCPM)
- NDUFS1: (cell type enhanced, 119.5 nCPM)
- NECAP1 (NECAP endocytosis associated 1): (cell type enhanced, 13.3 nCPM)
- NEDD4L: (cell type enhanced, 2574.7 nCPM)
- NELL1: (cell type enhanced, 123.2 nCPM)
- NEU1: (cell type enhanced, 7.4 nCPM)
- NFKBIL1: (cell type enhanced, 6.7 nCPM)
- NINL: (cell type enhanced, 208.7 nCPM)
- NIPA1: (cell type enhanced, 50.6 nCPM)
- NIPA2: (cell type enhanced, 33.7 nCPM)
- NLRP14: (cell type enhanced, 5.8 nCPM)
- NOX5: (cell type enhanced, 7.7 nCPM)
- NPAP1: (cell type enhanced, 4.4 nCPM)
- NPIPA5: (cell type enhanced, 1.1 nCPM)
- NPIPA9: (cell type enhanced, 1.2 nCPM)
- NPIPB12: (group enriched, 2.8 nCPM)
- NPIPB13: (cell type enhanced, 17.5 nCPM)
- NPIPB3: (cell type enhanced, 5.5 nCPM)
- NPIPB5: (group enriched, 62.7 nCPM)
- NPNT: (cell type enhanced, 199.9 nCPM)
- NR3C2: (cell type enhanced, 1124.3 nCPM)
- NRL (neural retina leucine zipper): (cell type enhanced, 10.5 nCPM)
- NSF: (cell type enhanced, 109.0 nCPM)
- NTN1: (cell type enhanced, 382.2 nCPM)
- NTRK1: (cell type enhanced, 18.8 nCPM)
- NUP160 (nucleoporin 160): (cell type enhanced, 117.4 nCPM)
- NXPH2: (cell type enhanced, 315.6 nCPM)
- OCLN: (cell type enhanced, 111.2 nCPM)
- OGDHL: (cell type enhanced, 144.5 nCPM)
- OPRM1 (opioid receptor mu 1): (cell type enhanced, 41.0 nCPM)
- OR1L8: (cell type enhanced, 2.4 nCPM)
- ORAI1: (cell type enhanced, 5.8 nCPM)
- OSBPL3: (cell type enhanced, 442.5 nCPM)
- OTUD1: (cell type enhanced, 6.6 nCPM)
- OXGR1: (cell type enhanced, 22.1 nCPM)
- OXR1: (cell type enhanced, 1234.6 nCPM)
- P3H2: (cell type enhanced, 355.3 nCPM)
- PABPN1: (cell type enhanced, 58.9 nCPM)
- PACRG: (cell type enhanced, 1764.0 nCPM)
- PALM3: (group enriched, 20.1 nCPM)
- PANK4: (cell type enhanced, 5.6 nCPM)
- PAOX: (group enriched, 5.7 nCPM)
- PAQR5: (cell type enhanced, 196.3 nCPM)
- PARN: (cell type enhanced, 113.3 nCPM)
- PAX2: (cell type enhanced, 243.5 nCPM)
- PAX8: (cell type enhanced, 1085.2 nCPM)
- PBX2: (cell type enhanced, 13.3 nCPM)
- PCED1B: (cell type enhanced, 238.8 nCPM)
- PCGF2: (cell type enhanced, 12.0 nCPM)
- PCNX4: (cell type enhanced, 415.9 nCPM)
- PDCD6: (cell type enhanced, 51.9 nCPM)
- PDE1A: (cell type enhanced, 1001.6 nCPM)
- PDE1C: (cell type enhanced, 1635.7 nCPM)
- PDE4D: (cell type enhanced, 4569.2 nCPM)
- PDE8B: (cell type enhanced, 16.1 nCPM)
- PDXDC1: (cell type enhanced, 163.6 nCPM)
- PEX26: (cell type enhanced, 30.6 nCPM)
- PFDN5: (cell type enhanced, 31.9 nCPM)
- PHRF1: (cell type enhanced, 27.7 nCPM)
- PIGW: (cell type enhanced, 2.2 nCPM)
- PIK3C2G: (cell type enhanced, 255.3 nCPM)
- PILRB: (cell type enhanced, 56.0 nCPM)
- PIP4K2B: (cell type enhanced, 23.2 nCPM)
- PKHD1: (cell type enhanced, 633.6 nCPM)
- PLA2G4F: (cell type enhanced, 21.7 nCPM)
- PLCG2: (cell type enhanced, 1099.2 nCPM)
- PLCL1: (cell type enhanced, 1873.5 nCPM)
- PLCL2: (cell type enhanced, 317.2 nCPM)
- PLEKHA8: (cell type enhanced, 111.9 nCPM)
- PLEKHM1: (cell type enhanced, 32.3 nCPM)
- PLGLB1: (cell type enhanced, 7.5 nCPM)
- PLPP4: (cell type enhanced, 118.5 nCPM)
- PLPPR1: (cell type enhanced, 101.0 nCPM)
- POLA2: (cell type enhanced, 6.5 nCPM)
- POLN: (cell type enhanced, 11.9 nCPM)
- POLR2A: (cell type enhanced, 91.5 nCPM)
- POLR3E: (cell type enhanced, 31.0 nCPM)
- POU3F3: (cell type enhanced, 23.0 nCPM)
- POU3F4: (cell type enhanced, 5.1 nCPM)
- POU5F1: (cell type enhanced, 106.3 nCPM)
- PPARGC1A: (cell type enhanced, 813.2 nCPM)
- PPFIA1: (cell type enhanced, 145.9 nCPM)
- PPFIBP2: (cell type enhanced, 287.4 nCPM)
- PPM1B: (cell type enhanced, 129.2 nCPM)
- PPP2R3A: (cell type enhanced, 440.1 nCPM)
- PPP2R3B (protein phosphatase 2 regulatory subunit B''beta): (cell type enhanced, 14.7 nCPM)
- PPP2R5A (protein phosphatase 2 regulatory subunit B'alpha): (cell type enhanced, 353.3 nCPM)
- PRDM16: (cell type enhanced, 308.4 nCPM)
- PRDM4: (cell type enhanced, 96.9 nCPM)
- PRKAA2: (cell type enhanced, 336.1 nCPM)
- PRKACA: (cell type enhanced, 18.7 nCPM)
- PRKAG1: (cell type enhanced, 37.6 nCPM)
- PRKN: (cell type enhanced, 1171.7 nCPM)
- PRMT8: (cell type enhanced, 35.9 nCPM)
- PRR3: (cell type enhanced, 11.8 nCPM)
- PRR35: (cell type enhanced, 4.0 nCPM)
- PSEN2: (cell type enhanced, 21.1 nCPM)
- PSKH2: (cell type enhanced, 7.1 nCPM)
- PTEN: (cell type enhanced, 148.0 nCPM)
- PTGER3: (cell type enhanced, 1517.2 nCPM)
- PTGFR: (cell type enhanced, 42.8 nCPM)
- PTP4A3: (cell type enhanced, 19.1 nCPM)
- PTPA: (cell type enhanced, 24.4 nCPM)
- PTPN20: (cell type enhanced, 48.0 nCPM)
- PTPN21: (cell type enhanced, 156.8 nCPM)
- PTPN9: (cell type enhanced, 128.6 nCPM)
- PTPRJ: (cell type enhanced, 1339.7 nCPM)
- PTPRK: (cell type enhanced, 518.8 nCPM)
- PXK: (cell type enhanced, 353.1 nCPM)
- PYURF: (group enriched, 5.1 nCPM)
- QRICH1: (cell type enhanced, 64.3 nCPM)
- RAB13: (cell type enhanced, 10.2 nCPM)
- RACGAP1: (cell type enhanced, 49.4 nCPM)
- RANBP3L: (cell type enhanced, 89.7 nCPM)
- RAP1GAP: (cell type enhanced, 129.5 nCPM)
- RAPGEF3: (cell type enhanced, 62.0 nCPM)
- RARB: (cell type enhanced, 268.1 nCPM)
- RASSF7: (cell type enhanced, 22.7 nCPM)
- RBAK-RBAKDN: (group enriched, 46.7 nCPM)
- RBFOX2: (cell type enhanced, 294.0 nCPM)
- RBPMS: (cell type enhanced, 1261.5 nCPM)
- RBSN: (cell type enhanced, 28.0 nCPM)
- RCAN1: (cell type enhanced, 56.5 nCPM)
- RCAN2 (regulator of calcineurin 2): (cell type enhanced, 1641.3 nCPM)
- RDH13: (group enriched, 41.9 nCPM)
- RFX1: (cell type enhanced, 23.6 nCPM)
- RGL3: (cell type enhanced, 221.4 nCPM)
- RHBG: (cell type enhanced, 333.2 nCPM)
- RHOA: (cell type enhanced, 84.0 nCPM)
- RIGI: (cell type enhanced, 27.8 nCPM)
- RILP: (cell type enhanced, 13.5 nCPM)
- RNASE10: (cell type enhanced, 4.0 nCPM)
- RNASEH1: (cell type enhanced, 3.6 nCPM)
- RNF152: (cell type enhanced, 1618.0 nCPM)
- RNF229: (cell type enhanced, 7.6 nCPM)
- RNF43: (cell type enhanced, 33.7 nCPM)
- RNF5: (cell type enhanced, 5.0 nCPM)
- RPH3AL: (cell type enhanced, 82.1 nCPM)
- RPS6KA1: (cell type enhanced, 23.8 nCPM)
- RRN3: (cell type enhanced, 28.9 nCPM)
- RXRB: (cell type enhanced, 11.8 nCPM)
- SACK1H (scaffolding CK1 anchoring protein H): (group enriched, 9.3 nCPM)
- SAMD1: (cell type enhanced, 6.0 nCPM)
- SAMD5 (sterile alpha motif domain containing 5): (cell type enhanced, 373.3 nCPM)
- SAP25: (cell type enhanced, 14.9 nCPM)
- SARS2: (cell type enhanced, 5.0 nCPM)
- SCARF1: (cell type enhanced, 20.0 nCPM)
- SCIN: (cell type enhanced, 731.0 nCPM)
- SCN2A: (cell type enhanced, 361.1 nCPM)
- SCNN1A (sodium channel epithelial 1 subunit alpha): (cell type enhanced, 288.1 nCPM)
- SCRIB: (cell type enhanced, 18.7 nCPM)
- SCTR: (cell type enhanced, 49.3 nCPM)
- SDCCAG8: (cell type enhanced, 219.5 nCPM)
- SDHA: (cell type enhanced, 91.3 nCPM)
- SEMA3C: (cell type enhanced, 659.2 nCPM)
- SESN2 (sestrin 2): (cell type enhanced, 6.3 nCPM)
- SETBP1: (cell type enhanced, 789.3 nCPM)
- SETDB2: (cell type enhanced, 106.3 nCPM)
- SGK2 (serum/glucocorticoid regulated kinase 2): (cell type enhanced, 77.7 nCPM)
- SGK3: (cell type enhanced, 203.5 nCPM)
- SGPL1 (sphingosine-1-phosphate lyase 1): (cell type enhanced, 67.8 nCPM)
- SH2D4A: (cell type enhanced, 169.0 nCPM)
- SH3BP4: (cell type enhanced, 231.6 nCPM)
- SH3TC1: (cell type enhanced, 120.3 nCPM)
- SHANK2: (cell type enhanced, 600.1 nCPM)
- SHOC1: (cell type enhanced, 392.3 nCPM)
- SHROOM2: (cell type enhanced, 160.1 nCPM)
- SHROOM3: (cell type enhanced, 1182.9 nCPM)
- SIM1: (cell type enhanced, 265.8 nCPM)
- SINHCAF: (cell type enhanced, 128.5 nCPM)
- SKAP1: (cell type enhanced, 494.0 nCPM)
- SLC12A7: (cell type enhanced, 31.7 nCPM)
- SLC16A5: (cell type enhanced, 143.2 nCPM)
- SLC22A23: (cell type enhanced, 499.9 nCPM)
- SLC25A26: (cell type enhanced, 68.4 nCPM)
- SLC25A29: (cell type enhanced, 134.5 nCPM)
- SLC25A32: (cell type enhanced, 28.5 nCPM)
- SLC26A4: (cell type enriched, 442.7 nCPM)
- SLC26A7: (cell type enriched, 3971.2 nCPM)
- SLC35F3 (solute carrier family 35 member F3): (cell type enhanced, 225.4 nCPM)
- SLC37A4: (cell type enhanced, 6.6 nCPM)
- SLC38A11: (cell type enhanced, 148.0 nCPM)
- SLC3A1: (cell type enhanced, 82.0 nCPM)
- SLC43A2: (cell type enhanced, 394.5 nCPM)
- SLC4A1 (solute carrier family 4 member 1 (Diego blood group)): (group enriched, 309.7 nCPM)
- SLC4A9: (cell type enriched, 744.3 nCPM)
- SLC6A12: (cell type enhanced, 19.7 nCPM)
- SLC9C1: (cell type enhanced, 41.3 nCPM)
- SLIT2: (cell type enhanced, 1450.4 nCPM)
- SMARCC2: (cell type enhanced, 57.8 nCPM)
- SMCR8: (cell type enhanced, 8.7 nCPM)
- SMIM17: (cell type enhanced, 1.5 nCPM)
- SMIM41: (cell type enhanced, 13.1 nCPM)
- SMURF1: (cell type enhanced, 471.8 nCPM)
- SNTB1: (cell type enhanced, 1008.9 nCPM)
- SNX14: (cell type enhanced, 111.2 nCPM)
- SOCS5: (group enriched, 40.4 nCPM)
- SOX7: (cell type enhanced, 1.0 nCPM)
- SPACA5: (cell type enhanced, 1.0 nCPM)
- SPESP1: (cell type enhanced, 40.6 nCPM)
- SPICE1: (cell type enhanced, 40.3 nCPM)
- SPIN4: (cell type enhanced, 1.5 nCPM)
- SPNS1: (cell type enhanced, 11.6 nCPM)
- SPSB4: (cell type enhanced, 33.8 nCPM)
- SPTBN2: (cell type enhanced, 139.3 nCPM)
- SPTLC3: (cell type enhanced, 180.2 nCPM)
- SRSF1: (cell type enhanced, 12.0 nCPM)
- SRSF6: (cell type enhanced, 52.0 nCPM)
- ST7: (cell type enhanced, 300.8 nCPM)
- ST8SIA5: (cell type enhanced, 36.7 nCPM)
- STAP1: (cell type enhanced, 265.0 nCPM)
- STN1: (cell type enhanced, 13.7 nCPM)
- STPG2: (cell type enhanced, 545.7 nCPM)
- STUM: (cell type enhanced, 88.1 nCPM)
- SULT1C2: (cell type enhanced, 260.9 nCPM)
- SURF4: (cell type enhanced, 25.1 nCPM)
- SURF6: (cell type enhanced, 9.1 nCPM)
- SUSD1: (cell type enhanced, 254.3 nCPM)
- SVOPL: (cell type enhanced, 183.5 nCPM)
- SYNCRIP: (cell type enhanced, 49.1 nCPM)
- SYNJ2BP-COX16: (cell type enhanced, 4.0 nCPM)
- SYNRG (synergin gamma): (cell type enhanced, 140.0 nCPM)
- SYT10: (cell type enhanced, 91.9 nCPM)
- SYT17: (cell type enhanced, 217.9 nCPM)
- TADA2A: (cell type enhanced, 42.4 nCPM)
- TAF15: (cell type enhanced, 188.3 nCPM)
- TAF1L: (cell type enhanced, 1.1 nCPM)
- TAF4 (TATA-box binding protein associated factor 4): (cell type enhanced, 56.5 nCPM)
- TAP1: (cell type enhanced, 6.7 nCPM)
- TAPBP (TAP binding protein): (cell type enhanced, 41.7 nCPM)
- TBC1D1: (cell type enhanced, 835.4 nCPM)
- TBC1D14: (cell type enhanced, 872.3 nCPM)
- TBC1D24: (cell type enhanced, 11.2 nCPM)
- TBC1D30: (cell type enhanced, 28.3 nCPM)
- TBC1D4 (TBC1 domain family member 4): (cell type enhanced, 792.9 nCPM)
- TBC1D9B: (cell type enhanced, 25.6 nCPM)
- TCAF1: (cell type enhanced, 42.9 nCPM)
- TCAF2: (cell type enhanced, 16.2 nCPM)
- TCF20: (cell type enhanced, 107.0 nCPM)
- TEN1: (cell type enhanced, 6.9 nCPM)
- TESK2: (cell type enhanced, 13.6 nCPM)
- TFCP2L1: (cell type enhanced, 1735.2 nCPM)
- TFEB: (cell type enhanced, 111.6 nCPM)
- THSD7A: (cell type enhanced, 1363.5 nCPM)
- TIGAR: (group enriched, 25.4 nCPM)
- TIGD5: (cell type enhanced, 2.4 nCPM)
- TIMM22: (cell type enhanced, 7.9 nCPM)
- TIMM23B: (cell type enhanced, 159.3 nCPM)
- TLCD2: (cell type enhanced, 3.6 nCPM)
- TLDC2: (cell type enhanced, 31.9 nCPM)
- TMC4: (cell type enhanced, 51.9 nCPM)
- TMCO4: (cell type enhanced, 234.3 nCPM)
- TMEM101 (transmembrane protein 101): (group enriched, 794.7 nCPM)
- TMEM116: (cell type enhanced, 301.8 nCPM)
- TMEM117: (cell type enhanced, 1893.7 nCPM)
- TMEM213: (cell type enhanced, 590.5 nCPM)
- TMEM217: (cell type enhanced, 4.2 nCPM)
- TMEM255A: (cell type enhanced, 29.0 nCPM)
- TMEM51: (cell type enhanced, 293.3 nCPM)
- TMEM72: (cell type enhanced, 78.1 nCPM)
- TMPRSS2: (cell type enhanced, 537.1 nCPM)
- TMT1A: (cell type enhanced, 37.1 nCPM)
- TNFRSF14: (cell type enhanced, 31.3 nCPM)
- TNK1: (cell type enhanced, 1.7 nCPM)
- TNKS: (cell type enhanced, 219.0 nCPM)
- TNS3: (cell type enhanced, 495.2 nCPM)
- TOP3A: (cell type enhanced, 27.8 nCPM)
- TOP6BL (TOP6B like initiator of meiotic double strand breaks): (cell type enhanced, 434.7 nCPM)
- TOPORS: (cell type enhanced, 24.7 nCPM)
- TOX3: (cell type enhanced, 368.0 nCPM)
- TPBG: (cell type enhanced, 5.1 nCPM)
- TPCN2: (cell type enhanced, 16.6 nCPM)
- TPD52L2: (cell type enhanced, 24.0 nCPM)
- TPTE: (cell type enhanced, 1.9 nCPM)
- TPTEP2-CSNK1E: (cell type enhanced, 87.3 nCPM)
- TRAPPC12: (cell type enhanced, 121.5 nCPM)
- TRGC1: (cell type enhanced, 8.6 nCPM)
- TRIM2 (tripartite motif containing 2): (cell type enhanced, 509.2 nCPM)
- TRIM26: (cell type enhanced, 53.5 nCPM)
- TRIM27: (cell type enhanced, 41.1 nCPM)
- TRIM73: (cell type enhanced, 42.1 nCPM)
- TSBP1: (cell type enhanced, 12.1 nCPM)
- TSPAN9: (cell type enhanced, 287.3 nCPM)
- TTC39B: (cell type enhanced, 206.7 nCPM)
- UBE2QL1: (cell type enhanced, 134.6 nCPM)
- UGT8: (cell type enhanced, 300.3 nCPM)
- ULK1: (cell type enhanced, 118.9 nCPM)
- UMAD1 (UBAP1-MVB12-associated (UMA) domain containing 1): (group enriched, 373.1 nCPM)
- USP49: (cell type enhanced, 48.1 nCPM)
- UST: (cell type enhanced, 462.3 nCPM)
- UTP14C (UTP14C small subunit processome component): (group enriched, 10.4 nCPM)
- VARS2: (cell type enhanced, 7.9 nCPM)
- VASN: (cell type enhanced, 12.1 nCPM)
- VPS11: (cell type enhanced, 12.1 nCPM)
- VPS52: (cell type enhanced, 18.6 nCPM)
- VPS53: (cell type enhanced, 166.3 nCPM)
- VWA5B1: (cell type enhanced, 189.2 nCPM)
- VWA7: (cell type enhanced, 1.1 nCPM)
- WASHC1 (WASH complex subunit 1): (cell type enhanced, 108.1 nCPM)
- WDFY1 (WD repeat and FYVE domain containing 1): (cell type enhanced, 45.0 nCPM)
- WDR27: (group enriched, 71.0 nCPM)
- WDR72: (cell type enhanced, 1192.4 nCPM)
- WHR1: (cell type enhanced, 9.2 nCPM)
- XKR6: (cell type enhanced, 202.0 nCPM)
- XKR9: (cell type enhanced, 5.3 nCPM)
- XNDC1N: (cell type enhanced, 79.0 nCPM)
- YWHAE: (cell type enhanced, 173.3 nCPM)
- ZBTB16: (cell type enhanced, 1116.6 nCPM)
- ZBTB22: (cell type enhanced, 2.2 nCPM)
- ZBTB4: (cell type enhanced, 84.3 nCPM)
- ZC3H11B: (group enriched, 9.3 nCPM)
- ZFP57: (group enriched, 10.5 nCPM)
- ZFTRAF1: (cell type enhanced, 23.4 nCPM)
- ZKSCAN7: (cell type enhanced, 7.1 nCPM)
- ZNF100: (cell type enhanced, 38.4 nCPM)
- ZNF197: (cell type enhanced, 27.8 nCPM)
- ZNF208 (zinc finger protein 208): (cell type enhanced, 103.3 nCPM)
- ZNF229: (cell type enhanced, 10.5 nCPM)
- ZNF251: (cell type enhanced, 62.6 nCPM)
- ZNF311: (cell type enhanced, 2.1 nCPM)
- ZNF345: (cell type enhanced, 37.6 nCPM)
- ZNF436: (cell type enhanced, 3.0 nCPM)
- ZNF497 (zinc finger protein 497): (cell type enhanced, 5.1 nCPM)
- ZNF500: (cell type enhanced, 15.3 nCPM)
- ZNF502: (cell type enhanced, 5.9 nCPM)
- ZNF512: (group enriched, 48.9 nCPM)
- ZNF546: (cell type enhanced, 12.9 nCPM)
- ZNF618: (cell type enhanced, 176.4 nCPM)
- ZNF619: (cell type enhanced, 2.6 nCPM)
- ZNF623: (cell type enhanced, 15.1 nCPM)
- ZNF676: (cell type enhanced, 13.1 nCPM)
- ZNF684: (cell type enhanced, 35.9 nCPM)
- ZNF707: (cell type enhanced, 5.1 nCPM)
- ZNF71: (cell type enhanced, 5.3 nCPM)
- ZNF721: (cell type enhanced, 200.8 nCPM)
- ZNF727: (group enriched, 9.0 nCPM)
- ZNF728: (cell type enhanced, 10.0 nCPM)
- ZNF773: (cell type enhanced, 4.5 nCPM)
- ZNF780B: (cell type enhanced, 80.4 nCPM)
- ZNF836: (cell type enhanced, 7.1 nCPM)
- ZNF844: (cell type enhanced, 24.4 nCPM)
- ZNF85: (cell type enhanced, 15.4 nCPM)
- ZNF852: (cell type enhanced, 7.9 nCPM)
- ZNF99: (cell type enhanced, 11.6 nCPM)
- ZNRF3: (cell type enhanced, 306.2 nCPM)
- ZSWIM4: (cell type enhanced, 12.2 nCPM)
